Disease: combined malonic and methylmalonic acidemia
Species: Homo sapiens
Database: Rat Genome Database disease ontology annotations
Description: An organic acidemia characterized by elevated levels of methylmalonic acid and malonic acid in body fluids typically resulting in developmental delay and failure to thrive in children and neurological symptoms in adults that has material basis in homozygous or compound heterozygous mutation in ACSF3 on 16q24.3.
Identifier: DOID:0111263
Synonyms: ACSF3-related disorder; CMAMMA; combined malonic and methylmalonic aciduria
Parent terms: is a autosomal recessive disease; is a organic acidemia
Evidence codes: EXP inferred from experiment; IAGP association of genotype and phenotype

Genes annotated directly (1):
- ACSF3 (acyl-CoA synthetase family member 3): EXP from CTD; IAGP from ClinVar; IAGP from OMIM; 7 more
